# Golgi to endosome transport

Organism: Xenopus laevis
Source: Gene Ontology annotations
Aspect: biological process
Evidence codes: IEA electronic annotation; ISS sequence or structural similarity

The directed movement of substances from the Golgi to early sorting endosomes. Clathrin vesicles transport substances from the trans-Golgi to endosomes.

Genes annotated directly (1):
- klhl20.L (kelch like family member 20 L homeolog): acts upstream of or within, ISS

Genes annotated directly: acts upstream of or within, IEA (6):
- ap1ar.L (adaptor related protein complex 1 associated regulatory protein L homeolog)
- ap1ar.S (adaptor related protein complex 1 associated regulatory protein S homeolog)
- dop1a.L (DOP1 leucine zipper like protein A L homeolog)
- dop1a.S (DOP1 leucine zipper like protein A S homeolog)
- dop1b.S (DOP1 leucine zipper like protein B S homeolog)
- rab14.S (RAB14, member RAS oncogene family S homeolog)

Identifier: GO:0006895
Synonyms: Golgi to endosome vesicle-mediated transport; TGN to endosome transport; trans-Golgi to endosome transport
Parent terms: is a post-Golgi vesicle-mediated transport; is a cytosolic transport
